Organism: Candida albicans SC5314
Source: Candida Genome Database phenotype annotations (part 1 of 3)

Genes whose perturbation gives this phenotype (546):
- ZCF6: null, homozygous diploid, classical genetics PMID:25999923
- OCT1: null, homozygous diploid, classical genetics PMID:38921377; null, homozygous diploid, classical genetics, Shows ~50% increase in survival PMID:38921377
- MID1: null, homozygous diploid, classical genetics PMID:22886468
- ROT2: null, homozygous diploid, classical genetics PMID:17933909
- FDH3: null, homozygous diploid, classical genetics PMID:26039593
- RIM13: null, homozygous diploid, classical genetics, BALB/C mice PMID:20375342; null, homozygous diploid, classical genetics PMID:17241762
- HFL1: null, homozygous diploid, classical genetics PMID:39370643
- PMT6: null, homozygous diploid, classical genetics PMID:10809683
- RBT4 (Rbt4p): null, heterozygous diploid, classical genetics PMID:10978273; null, homozygous diploid, classical genetics PMID:17525181; null, homozygous diploid, classical genetics PMID:10978273; 1 more
- BIG1: null, homozygous diploid, classical genetics PMID:16552067
- GLR1: null, homozygous diploid, classical genetics PMID:26039593
- CFL1: null, homozygous diploid, classical genetics PMID:24631590
- MSS11: null, homozygous diploid, classical genetics PMID:24752399
- FBA1: repressible, heterozygous diploid, classical genetics PMID:16896220
- RAD53: overexpression, homozygous diploid, classical genetics, 53.3% survival after 7 days PMID:41051314; null, homozygous diploid, classical genetics PMID:38132782
- CUP5: repressible, heterozygous diploid, classical genetics, repressive conditions, doxycycline or tetracycline PMID:23913543
- SLN1: null, homozygous diploid, classical genetics PMID:10572127
- ALS5: null, haploid, classical genetics PMID:33724419
- AAF1: null, heterozygous diploid, classical genetics PMID:10377090; null, homozygous diploid, classical genetics PMID:10377090
- OCA6 (protein-tyrosine-phosphatase): null, homozygous diploid, classical genetics PMID:18708562
- CDC10: null, homozygous diploid, classical genetics, exhibits decreased kidney invasion PMID:12819094; null, heterozygous diploid, classical genetics, exhibits decreased organ colonization PMID:16858141; null, homozygous diploid, classical genetics PMID:12819094
- HWP2: null, homozygous diploid, classical genetics, infected mice survive for 11 days as compared to 6 days for wild-type infection PMID:19616419; null, homozygous diploid, classical genetics, infected mice die after 11 days as compared to 6 days for wild-type infection PMID:19616419
- RTS1: null, homozygous diploid, classical genetics, prolonged survival and reduced kidney burden PMID:31185286
- RTG1 (Rtg1p): null, homozygous diploid, classical genetics, significant defect in GI tract colonization PMID:23526879; null, homozygous diploid, classical genetics PMID:37769015; null, homozygous diploid, classical genetics PMID:23526879
- PTC2: null, homozygous diploid, classical genetics PMID:18708562
- MAC1: null, homozygous diploid, classical genetics PMID:32808698
- PTC6: null, homozygous diploid, classical genetics PMID:18708562
- VAC8: null, homozygous diploid, classical genetics, reduced virulence compared to wt, but higher than that of HOPS-complex-deficient mutants PMID:38755250
- SAP3: null, homozygous diploid, classical genetics, 8-fold reduction in the ability of C. albicans to enter the mouse brain after intravenous injection PMID:37819761; null, homozygous diploid, classical genetics PMID:9841840; null, homozygous diploid, classical genetics PMID:9284116; 1 more
- FRK1: null, homozygous diploid, classical genetics PMID:31719181
- MEC1: null, homozygous diploid, classical genetics PMID:38132782
- QDR2: null, homozygous diploid, classical genetics PMID:24621232
- MLT1: null, homozygous diploid, classical genetics, decreased host liver cell damage, measured as alanine aminotransferase released after hyphal invasio PMID:11929516
- SAP9: null, homozygous diploid, classical genetics, reconstituted human epithelium PMID:16269404; null, homozygous diploid, classical genetics PMID:16269404
- ADH1: null, homozygous diploid, classical genetics PMID:24607541
- PUT2 (1-pyrroline-5-carboxylate dehydrogenase): null, homozygous diploid, classical genetics, assessed as % survival PMID:37917600
- MIR1: null, homozygous diploid, classical genetics, non-lethal to 90% of worms PMID:40083413; null, homozygous diploid, classical genetics, 100% survival by 21 days PMID:40083413
- SAC1: null, homozygous diploid, classical genetics, increased survival and reduced kidney fungal burden PMID:41263677; null, homozygous diploid, classical genetics PMID:25575432
- ATC1: null, homozygous diploid, classical genetics PMID:17464051
- HOM6: repressible, heterozygous diploid, competitive growth PMID:21135205
- CAALFM_C403040WA: repressible, heterozygous diploid, competitive growth PMID:21135205
- DFI1: null, homozygous diploid, classical genetics PMID:20384695
- SRR1: null, homozygous diploid, classical genetics PMID:21841121
- CAALFM_C201030WA: repressible, heterozygous diploid, competitive growth PMID:21135205
- EMF1: null, homozygous diploid, classical genetics PMID:31239372
- ILV2: null, homozygous diploid, classical genetics PMID:20019084
- CPH1 (homeodomain family transcription factor): null, homozygous diploid, classical genetics PMID:16518764
- BCR1: null, homozygous diploid, classical genetics, mutant has decreased oral fungal burden at day 1 and 5 post-infection PMID:22544909; null, homozygous diploid, classical genetics PMID:33519792; gain of function, heterozygous diploid, classical genetics PMID:22589718; 1 more
- DAC1: null, homozygous diploid, classical genetics PMID:11298769
- FAS2: null, heterozygous diploid, classical genetics, virulence is intermediate between that of the homozygous null mutant and wild type PMID:8828218; null, heterozygous diploid, classical genetics PMID:9009352; null, homozygous diploid, classical genetics, only in immunocompetent mice, not immunodeficient mice PMID:40138332
- HSP104: null, homozygous diploid, classical genetics PMID:22635920
- CCR4: null, homozygous diploid, classical genetics PMID:21299651
- RVS167: null, homozygous diploid, classical genetics, exhibits decreased kidney colonization PMID:19596778; null, homozygous diploid, classical genetics PMID:31719181
- ADA2: null, homozygous diploid, classical genetics PMID:19666778
- ASC1: null, homozygous diploid, classical genetics PMID:21221944; null, homozygous diploid, classical genetics PMID:20929924
- C2_08300C_A: null, homozygous diploid, classical genetics, mutants have reduced capacity to damage oral epithelial cells PMID:22438810
- HGC1: null, homozygous diploid, classical genetics PMID:36779720
- ARF1 (Arf1p): null, homozygous diploid, classical genetics PMID:29603662
- YVC1: null, homozygous diploid, classical genetics PMID:24368068
- CHT3 (Cht3p): null, homozygous diploid, classical genetics, median survival increased to 15 days PMID:40980016
- KRE9: repressible, heterozygous diploid, competitive growth PMID:21135205
- SEO13: null, homozygous diploid, classical genetics PMID:42003610
- GRF10: null, homozygous diploid, classical genetics PMID:26472755
- EDC3: null, homozygous diploid, classical genetics PMID:27815149
- NOP15: repressible, heterozygous diploid, competitive growth PMID:21135205
- CAALFM_CR06170WA: null, homozygous diploid, classical genetics, mutants have reduced capacity to damage oral epithelial cells PMID:22438810
- PEF1: null, homozygous diploid, classical genetics, death rate approximately half that of wild type PMID:41920808
- BEM1: misexpression, heterozygous diploid, classical genetics PMID:12582118
- ILV1: null, homozygous diploid, classical genetics PMID:20019084
- TCC1: null, homozygous diploid, classical genetics PMID:16998076
- CAALFM_C301260CA: null, homozygous diploid, classical genetics PMID:29726301
- HMX1: null, homozygous diploid, classical genetics, Exogenous carbon monoxide supplied to the mice partially restores virulence PMID:20800092
- SUV3: null, homozygous diploid, classical genetics PMID:17241762
- DNF2: null, homozygous diploid, classical genetics, infection of mice kidney at 5 d PMID:36214556
- DAL81: null, homozygous diploid, classical genetics, impaired survival in RAW264.7, J774 A.1, and bone marrow-derived macrophages (BMDMs) PMID:40846842; null, homozygous diploid, classical genetics, prolonged survival past 21 days PMID:40846842
- SGT1: repressible, heterozygous diploid, classical genetics, repressive conditions, doxycycline or tetracycline, reduced kidney fungal burden PMID:22970302
- OCA1 (putative tyrosine protein phosphatase): null, homozygous diploid, classical genetics PMID:18708562
- PHR1: null, homozygous diploid, classical genetics PMID:9632601; null, heterozygous diploid, classical genetics, virulence is intermediate between that of the homozygous null mutant and wild type PMID:9632601
- CAALFM_CR03200CA: repressible, heterozygous diploid, competitive growth PMID:21135205
- SKN7: null, homozygous diploid, classical genetics, slight decrease PMID:15039366
- FTH2: null, homozygous diploid, classical genetics PMID:33862618
- HSX11: null, homozygous diploid, classical genetics, BALB/c mice PMID:20543849
- PGI1: repressible, heterozygous diploid, classical genetics, after 24 h of repression by 25 ug/ml doxycycline, A431 human epithelial cells, damage measured as release of LDH from lysed cells PMID:41717330; repressible, heterozygous diploid, classical genetics, after 24 h of repression by 25 ug/ml doxycycline, improved survival and delayed larval death PMID:41717330
- FTR1: null, homozygous diploid, classical genetics, oral epithelial cells, decreased capacity to damage cells PMID:19023418; null, homozygous diploid, classical genetics, abolished kidney colonization PMID:10807578
- NDT80: null, homozygous diploid, large-scale survey PMID:22002580; null, homozygous diploid, classical genetics PMID:20097739
- RFG1: null, heterozygous diploid, classical genetics PMID:11259598
- AFT2 (Aft2p): null, homozygous diploid, classical genetics PMID:20595261
- QCE1: null, homozygous diploid, classical genetics PMID:31239372
- AGE3 (Age3p): null, homozygous diploid, classical genetics PMID:20140196
- SLD1: null, homozygous diploid, classical genetics, BALB/c mice PMID:20543849
- ECM33: null, homozygous diploid, classical genetics PMID:18546157; null, homozygous diploid, classical genetics PMID:15470113; null, homozygous diploid, classical genetics, endothelial cells or FaDu oral epithelial cell line, decreased capacity to damage cells PMID:16400176
- GPX3: null, homozygous diploid, classical genetics PMID:23706023
- ERG2 (C-8 sterol isomerase): null, homozygous diploid, classical genetics PMID:26231054; repressible, heterozygous diploid, competitive growth PMID:21135205
- ASH1: null, heterozygous diploid, classical genetics, virulence is intermediate between that of the homozygous null mutant and wild type PMID:12446785; null, homozygous diploid, classical genetics PMID:12446785
- PPT1: null, homozygous diploid, classical genetics PMID:18708562
- VPS4: null, homozygous diploid, classical genetics, decreased kidney colonization, and kidney microabscesses are absent PMID:18814053; null, heterozygous diploid, classical genetics, virulence is intermediate between that of the homozygous null mutant and wild type PMID:18814053
- BRG1: null, homozygous diploid, classical genetics PMID:40172223; null, homozygous diploid, classical genetics PMID:22276126; overexpression, aneuploid, classical genetics PMID:22757963
- RBE1: null, homozygous diploid, classical genetics, single deletion of RBE1 or RBT4 in a clinical C. albicans isolate resulted in moderate but significa PMID:23136884
- CDC14: null, heterozygous diploid, classical genetics, heterozygous null mutation caused 50% mortality and only of female mice, where homozygous null mutan PMID:36876065; reduction of function, homozygous diploid, classical genetics PMID:36876065; null, homozygous diploid, classical genetics PMID:36876065
- TRA1: reduction of function, homozygous diploid, classical genetics PMID:34849885
- TCB1: null, homozygous diploid, classical genetics PMID:36445092
- TCB3: null, homozygous diploid, classical genetics PMID:36445092
- PET111: null, homozygous diploid, classical genetics PMID:31239372
- HOG1: null, homozygous diploid, classical genetics PMID:15378749; null, homozygous diploid, classical genetics, 100% survival rate of mice infected with hog1 cells over the 28-day experiment PMID:21994942; null, homozygous diploid, classical genetics PMID:10322006
- RIM101: null, homozygous diploid, classical genetics, endothelial cells, decreased capacity to damage cells PMID:10992507; null, homozygous diploid, classical genetics, decreased kidney colonization late in infection PMID:10992507; null, homozygous diploid, classical genetics PMID:19666778; 5 more
- RPS4A: null, homozygous diploid, classical genetics PMID:26952720
- END3 (End3p): null, homozygous diploid, classical genetics, 100% survival PMID:41900359; null, homozygous diploid, classical genetics PMID:35234488
- GCN4: null, homozygous diploid, classical genetics PMID:37744106
- SSD1: null, homozygous diploid, classical genetics PMID:18515753
- CAALFM_CR05540CA: null, homozygous diploid, classical genetics, mutants have reduced capacity to damage oral epithelial cells PMID:22438810
- KEX2: null, homozygous diploid, classical genetics, exhibits decreased kidney colonization PMID:12419804; null, homozygous diploid, classical genetics, macrophage culture, decreased capacity to lyse macrophages PMID:12419804; null, homozygous diploid, classical genetics PMID:32365492; 1 more
- CYR1: null, homozygous diploid, classical genetics PMID:12381467; reduction of function, aneuploid, classical genetics, survival assessed over 48 hours, endpoint survival was similar to wild-type; mutants were slightly delayed in killing PMID:21124988
- MKC1: null, homozygous diploid, classical genetics, exhibits decreased kidney colonization PMID:9009353
- GCN5 (histone acetyltransferase): null, homozygous diploid, classical genetics PMID:31263212; null, homozygous diploid, classical genetics PMID:25656079
- SRV2: null, heterozygous diploid, classical genetics PMID:11325951; null, homozygous diploid, classical genetics PMID:14617167
- SRB1: repressible, heterozygous diploid, classical genetics, after 24 h of repression by 25 ug/ml doxycycline, A431 human epithelial cells, damage measured as release of LDH from lysed cells PMID:41717330; repressible, heterozygous diploid, classical genetics, after 24 h of repression by 25 ug/ml doxycycline, improved survival and delayed larval death PMID:41717330
- ERG4: repressible, heterozygous diploid, competitive growth PMID:21135205
- TRX1: null, homozygous diploid, classical genetics PMID:20679492
- RIB1: repressible, heterozygous diploid, competitive growth PMID:21135205; null, homozygous diploid, classical genetics, reduced colonization of the kidney and brain; lack of weight loss PMID:39404356
- HGT4: null, homozygous diploid, classical genetics, exhibits normal kidney colonization PMID:17030998
- ENV7: null, homozygous diploid, classical genetics PMID:27504497
- BST1: null, homozygous diploid, classical genetics PMID:27708385
- CAT1: null, homozygous diploid, classical genetics PMID:9573075; null, homozygous diploid, classical genetics, exhibits decreased liver colonization PMID:12906099; null, heterozygous diploid, classical genetics, liver colonization is intermediate between that of the homozygous null mutant and wild type PMID:12906099
- CRP1: null, homozygous diploid, classical genetics, growth abolished under conditions that simulate human digestive tract PMID:10737803; null, homozygous diploid, classical genetics PMID:27362522
- THR1: null, homozygous diploid, classical genetics PMID:20305003
- TPS1: null, homozygous diploid, classical genetics PMID:9683476
- HOS1: null, homozygous diploid, classical genetics PMID:40112660
- ERI1: repressible, heterozygous diploid, classical genetics PMID:39119676
- CCH1 (Cch1p): null, homozygous diploid, classical genetics PMID:22886468
- MNN2: null, homozygous diploid, classical genetics PMID:16467465; null, homozygous diploid, classical genetics, mutant allow increased survival time of larvae PMID:23633946
- TYE7: null, homozygous diploid, classical genetics, significant defect in GI tract colonization PMID:23526879
- BNI1: null, homozygous diploid, classical genetics, exhibits decreased filamentous growth in kidneys PMID:15914538
- MFG1 (Mfg1p): null, homozygous diploid, classical genetics PMID:22984072
- MSS2: null, homozygous diploid, classical genetics PMID:33427576
- RAM2: repressible, heterozygous diploid, classical genetics, repressible conditions (+doxycycline) PMID:31131706
- MED17: repressible, heterozygous diploid, competitive growth PMID:21135205
- CAALFM_C600920WA: null, homozygous diploid, classical genetics, reconstituted human epithelium, decreased capacity to cause tissue damage PMID:17645752
- CDC11: null, homozygous diploid, classical genetics, exhibits no tissue invasion PMID:12819094
- RAS1: null, homozygous diploid, classical genetics, murine macrophage culture, decreased capacity to damage cells PMID:11722734; null, homozygous diploid, classical genetics, Galleria mellonella (Greater Wax Moth) larvae PMID:12381467; null, homozygous diploid, classical genetics, virulence defect is suppressed by Hst7p overproduction PMID:11722734; 1 more
- ZCF21: null, homozygous diploid, classical genetics PMID:23526879; null, homozygous diploid, classical genetics, weak defect in GI tract colonization PMID:23526879
- SSK1: null, heterozygous diploid, classical genetics, virulence is intermediate between that of the homozygous null mutant and wild type PMID:10639412; null, homozygous diploid, classical genetics, decreased colonization PMID:18616606
- NAG1: null, homozygous diploid, classical genetics PMID:11298769
- HST3: null, homozygous diploid, classical genetics, plus doxycyclin, clinical symptoms typical of infection not visible and reduced kidney fungal burden PMID:20601951
- CAALFM_CR06500CA: null, homozygous diploid, classical genetics PMID:31719181
- ESS1: null, heterozygous diploid, classical genetics PMID:15835905; conditional, heterozygous diploid, classical genetics, H171R/null heterozygous mutant, heat sensitive PMID:15835905
- DAD2: repressible, heterozygous diploid, competitive growth PMID:21135205
- IML3: repressible, homozygous diploid, large-scale survey, attenuated virulence at 39 deg but not 28 deg under repressive conditions PMID:39126650; repressible, homozygous diploid, large-scale survey, attenuated virulence under repressive conditions PMID:39126650
- SAP2 (Sap2p): null, homozygous diploid, classical genetics PMID:9841840; null, homozygous diploid, classical genetics PMID:9284116; null, homozygous diploid, classical genetics, human umbilical vein endothelial cells, decreased capacity to damage cells PMID:9596782; 4 more
- CAALFM_C102510WA: repressible, heterozygous diploid, competitive growth PMID:21135205
- YAF9: reduction of function, homozygous diploid, classical genetics, modest loss of virulence, unlike avirulent null mutant PMID:38376217
- CAALFM_C210790CA: repressible, heterozygous diploid, competitive growth PMID:21135205
- CTF1: null, homozygous diploid, classical genetics, slight decrease PMID:19700635
- TFP1: null, homozygous diploid, classical genetics PMID:25220074
- NAG4: null, homozygous diploid, classical genetics PMID:12076781
- HEX1: unspecified, unknown ploidy, classical genetics, decreased virulence in unspecified mouse infection model PMID:3327914
- MRV6: null, homozygous diploid, classical genetics, murine macrophages PMID:42567512; null, homozygous diploid, classical genetics, median survival prolonged from 1 day to 6 days PMID:42567512
- GPA2: activation, heterozygous diploid, classical genetics PMID:15302825
- CAALFM_C401650CA: repressible, heterozygous diploid, competitive growth PMID:21135205
- ADE2: null, homozygous diploid, classical genetics PMID:11254618; repressible, heterozygous diploid, competitive growth PMID:21135205; null, homozygous diploid, classical genetics PMID:1879944
- RSR1: misexpression, heterozygous diploid, classical genetics PMID:12582118; null, homozygous diploid, classical genetics, exhibits decreased tissue invasion in kidney but wild-type fungal burden in kidney and liver PMID:18281602; null, heterozygous diploid, classical genetics, virulence is intermediate between that of the homozygous null mutant and wild type PMID:9308185; 2 more
- CDC55: null, homozygous diploid, classical genetics, prolonged survival and reduced kidney burden PMID:31185286
- HAP43: null, homozygous diploid, classical genetics PMID:21131439
- WAL1: null, homozygous diploid, classical genetics PMID:17139615
- FLO9: null, homozygous diploid, classical genetics, reduced tumor burden in mouse colon tumors upon coinfection with Fusobacterium nucleatum PMID:41759520
- PPZ1: null, homozygous diploid, classical genetics PMID:22343349
- CAP1: null, homozygous diploid, classical genetics, mutants fail to cause disease and death in Caenorhabditis elegans except in bli-3 mutant worms that  PMID:23314569; null, homozygous diploid, classical genetics PMID:23706023
- CTA4 (oleate-activated transcription factor): null, homozygous diploid, classical genetics PMID:18083829
- SMF13: null, homozygous diploid, classical genetics, median survival of 21.5 d compared to 8 d for wild type PMID:37363924
- CSR1: null, homozygous diploid, classical genetics, survival increased by 33.3% PMID:41443282
- EPT1: null, homozygous diploid, classical genetics PMID:30792701
- ADE6: repressible, heterozygous diploid, competitive growth PMID:21135205
- CAALFM_C101820CA: repressible, heterozygous diploid, competitive growth PMID:21135205
- TLO11: overexpression, homozygous diploid, classical genetics, expression fails to restore virulence in the tlo mutant PMID:38048294
- RBT1: null, homozygous diploid, classical genetics PMID:10978273; null, heterozygous diploid, classical genetics PMID:10978273

Phenotype: virulence: decreased
The ability to cause disease in another organism.
Child terms with annotated genes: virulence: decreased (mannan) (1); virulence: decreased (fluconazole) (1); virulence: decreased (protamine A) (2)
